nonfunctional rRNA decay
Homo sapiens, Gene Ontology annotations

An rRNA catabolic process that results in the targeted detection and degradation of aberrant rRNAs contained within translationally defective ribosomes, thereby acting as a quality-control system.

Identifier: GO:0070651
Parent terms: is a rRNA catabolic process
Aspect: biological process
Evidence codes: IDA direct assay

Genes annotated directly (2):
- RIOK3 (RIO kinase 3): involved in, IDA PMID:39947182; IDA PMID:39947183; IDA PMID:40022732
- RNF10 (ring finger protein 10): involved in, IDA PMID:39947182; IDA PMID:39947183; IDA PMID:40022732
